Organism: Homo sapiens
Source: Rat Genome Database disease ontology annotations
Evidence codes: ISO sequence orthology

Genes annotated directly (1):
- COL2A1 (collagen type II alpha 1 chain): treatment, ISO PMID:24647564

Disease: Bronchial Fistula
An abnormal passage or communication between a bronchus and another part of the body.
Identifier: DOID:9003722
Synonyms: Bronchial Fistulas
Parent terms: is a bronchial disease; is a Respiratory Tract Fistula
